Organism: Homo sapiens
Source: miEAA, GO Annotations indirect mature

microRNAs (382):
hsa-miR-4477a, hsa-miR-1277-5p, hsa-miR-570-3p, hsa-miR-4668-5p, hsa-miR-5589-5p, hsa-miR-302b-3p, hsa-miR-520g-5p, hsa-miR-671-5p, hsa-miR-302c-3p, hsa-miR-4704-5p, hsa-miR-6777-3p, hsa-miR-5009-3p, hsa-miR-6838-5p, hsa-miR-548aq-3p, hsa-miR-650, hsa-let-7b-5p, hsa-miR-6509-5p, hsa-miR-6513-5p, hsa-miR-548a-5p, hsa-miR-338-5p, hsa-miR-7853-5p, hsa-miR-544a, hsa-miR-142-5p, hsa-miR-98-3p, hsa-miR-130b-3p,
hsa-miR-186-3p, hsa-miR-211-3p, hsa-miR-5580-3p, hsa-miR-320a-3p, hsa-miR-302e, hsa-miR-4677-5p, hsa-miR-548ag, hsa-miR-362-3p, hsa-miR-16-5p, hsa-miR-520c-3p, hsa-miR-524-5p, hsa-miR-548as-5p, hsa-miR-548ab, hsa-miR-548n, hsa-miR-5011-5p, hsa-miR-373-3p, hsa-miR-620, hsa-miR-4504, hsa-miR-6864-3p, hsa-miR-676-3p, hsa-miR-4524b-5p, hsa-miR-4652-3p, hsa-miR-26a-5p, hsa-miR-1914-5p, hsa-miR-548s,
hsa-miR-4786-5p, hsa-miR-92b-3p, hsa-miR-615-3p, hsa-miR-511-3p, hsa-miR-527, hsa-miR-548av-5p, hsa-miR-92a-3p, hsa-miR-548d-5p, hsa-miR-372-3p, hsa-miR-548bb-5p, hsa-miR-4469, hsa-miR-448, hsa-miR-1227-3p, hsa-miR-4796-3p, hsa-miR-324-3p, hsa-miR-3943, hsa-miR-3190-5p, hsa-miR-127-5p, hsa-miR-4252, hsa-miR-4797-5p, hsa-miR-548ah-3p, hsa-miR-151a-5p, hsa-miR-4325, hsa-miR-519a-5p, hsa-miR-3140-3p,
hsa-miR-6826-3p, hsa-miR-548k, hsa-miR-548ba, hsa-miR-548b-5p, hsa-miR-4657, hsa-miR-526a-5p, hsa-miR-3614-3p, hsa-miR-186-5p, hsa-miR-302a-3p, hsa-miR-512-3p, hsa-miR-32-5p, hsa-miR-3672, hsa-miR-4482-3p, hsa-miR-302d-3p, hsa-miR-5688, hsa-miR-8066, hsa-miR-1270, hsa-miR-526b-3p, hsa-miR-4495, hsa-miR-6074, hsa-miR-4775, hsa-miR-3122, hsa-miR-6509-3p, hsa-miR-519d-3p, hsa-miR-6720-3p,
hsa-miR-4507, hsa-let-7b-3p, hsa-miR-7847-3p, hsa-miR-376c-3p, hsa-miR-6512-3p, hsa-miR-664a-5p, hsa-miR-4793-3p, hsa-miR-3908, hsa-miR-6499-3p, hsa-miR-8054, hsa-miR-149-5p, hsa-miR-5697, hsa-miR-520c-5p, hsa-miR-497-5p, hsa-miR-4777-5p, hsa-miR-520d-3p, hsa-miR-6508-3p, hsa-miR-4270, hsa-miR-7156-5p, hsa-miR-665, hsa-miR-519c-5p, hsa-miR-3941, hsa-miR-381-3p, hsa-miR-4695-5p, hsa-miR-548aj-3p,
hsa-miR-6794-3p, hsa-miR-26b-5p, hsa-miR-19b-2-5p, hsa-miR-520e-3p, hsa-miR-380-5p, hsa-miR-205-5p, hsa-miR-548ah-5p, hsa-miR-10a-5p, hsa-miR-3671, hsa-miR-3940-5p, hsa-miR-518d-5p, hsa-miR-6499-5p, hsa-miR-4701-5p, hsa-miR-6793-5p, hsa-miR-30a-5p, hsa-miR-6868-3p, hsa-miR-365b-3p, hsa-miR-4524a-5p, hsa-miR-4518, hsa-miR-106b-5p, hsa-miR-3682-3p, hsa-miR-548ap-5p, hsa-miR-4517, hsa-miR-3178, hsa-miR-155-5p,
hsa-miR-548ae-3p, hsa-miR-6720-5p, hsa-miR-3924, hsa-miR-504-3p, hsa-miR-567, hsa-miR-421, hsa-miR-4640-5p, hsa-miR-6511a-5p, hsa-miR-129-5p, hsa-miR-4307, hsa-miR-877-5p, hsa-miR-3116, hsa-miR-570-5p, hsa-miR-603, hsa-miR-5007-5p, hsa-miR-6801-3p, hsa-miR-580-3p, hsa-miR-887-5p, hsa-let-7e-5p, hsa-miR-769-5p, hsa-miR-548j-3p, hsa-miR-590-3p, hsa-miR-194-3p, hsa-miR-7-1-3p, hsa-miR-661,
hsa-miR-4743-5p, hsa-miR-5685, hsa-miR-15a-5p, hsa-miR-190a-3p, hsa-miR-3667-3p, hsa-miR-500a-5p, hsa-miR-5089-3p, hsa-miR-6821-5p, hsa-miR-3064-3p, hsa-miR-7159-3p, hsa-miR-106a-5p, hsa-miR-195-5p, hsa-miR-503-5p, hsa-miR-1827, hsa-miR-548j-5p, hsa-miR-548c-5p, hsa-miR-4789-5p, hsa-miR-6739-5p, hsa-miR-5100, hsa-miR-1304-3p, hsa-miR-483-3p, hsa-miR-17-5p, hsa-miR-4257, hsa-miR-5692b, hsa-miR-5582-3p,
hsa-miR-365a-3p, hsa-miR-4769-5p, hsa-miR-518f-5p, hsa-miR-520d-5p, hsa-miR-7151-3p, hsa-miR-580-5p, hsa-miR-6739-3p, hsa-miR-548am-5p, hsa-miR-375-3p, hsa-miR-4687-5p, hsa-miR-6754-5p, hsa-miR-519b-5p, hsa-miR-520b-3p, hsa-miR-9500, hsa-miR-455-3p, hsa-miR-3666, hsa-let-7f-1-3p, hsa-miR-4435, hsa-miR-519c-3p, hsa-miR-6778-5p, hsa-miR-101-5p, hsa-miR-6872-3p, hsa-miR-518e-5p, hsa-miR-4284, hsa-miR-486-5p,
hsa-miR-205-3p, hsa-miR-523-5p, hsa-miR-520h, hsa-miR-655-5p, hsa-miR-130a-3p, hsa-miR-628-3p, hsa-miR-1910-3p, hsa-miR-520g-3p, hsa-miR-548ay-5p, hsa-miR-93-5p, hsa-miR-588, hsa-miR-4295, hsa-miR-363-3p, hsa-miR-6086, hsa-miR-548i, hsa-miR-548ae-5p, hsa-miR-5692c, hsa-miR-5701, hsa-miR-130b-5p, hsa-miR-4735-5p, hsa-miR-4794, hsa-miR-329-5p, hsa-miR-548am-3p, hsa-miR-223-5p, hsa-miR-3194-5p,
hsa-miR-1233-5p, hsa-miR-301a-3p, hsa-miR-4654, hsa-miR-944, hsa-miR-548ar-5p, hsa-miR-19b-1-5p, hsa-miR-454-3p, hsa-miR-218-5p, hsa-miR-5193, hsa-miR-587, hsa-miR-548aq-5p, hsa-miR-4433b-3p, hsa-miR-4690-3p, hsa-miR-7-2-3p, hsa-miR-4536-3p, hsa-miR-548ad-5p, hsa-miR-508-5p, hsa-miR-3153, hsa-miR-548x-3p, hsa-miR-4731-5p, hsa-miR-105-5p, hsa-miR-450a-1-3p, hsa-miR-331-3p, hsa-miR-542-3p, hsa-miR-1302,
hsa-miR-3942-3p, hsa-miR-4789-3p, hsa-miR-301b-3p, hsa-miR-377-5p, hsa-miR-4491, hsa-miR-520a-3p, hsa-miR-297, hsa-miR-4726-5p, hsa-miR-6807-5p, hsa-miR-6734-3p, hsa-miR-3613-3p, hsa-miR-6855-5p, hsa-miR-519b-3p, hsa-miR-1278, hsa-miR-5590-3p, hsa-miR-32-3p, hsa-miR-1322, hsa-miR-4433a-3p, hsa-miR-607, hsa-miR-766-3p, hsa-miR-5093, hsa-miR-6840-3p, hsa-miR-559, hsa-miR-329-3p, hsa-miR-4683,
hsa-miR-3923, hsa-miR-6733-5p, hsa-miR-563, hsa-miR-3692-3p, hsa-miR-3612, hsa-miR-4639-3p, hsa-miR-1272, hsa-miR-2355-3p, hsa-miR-4648, hsa-miR-646, hsa-miR-193b-5p, hsa-miR-7703, hsa-miR-7843-3p, hsa-miR-24-3p, hsa-miR-8063, hsa-miR-3651, hsa-miR-367-3p, hsa-miR-518a-5p, hsa-miR-4298, hsa-miR-548ak, hsa-miR-19a-5p, hsa-miR-3170, hsa-miR-4273, hsa-miR-150-5p, hsa-miR-519a-3p,
hsa-miR-300, hsa-miR-548w, hsa-miR-3187-3p, hsa-miR-625-3p, hsa-miR-2467-3p, hsa-miR-4465, hsa-miR-548ai, hsa-miR-34a-5p, hsa-miR-505-3p, hsa-miR-4715-3p, hsa-miR-20b-5p, hsa-miR-138-2-3p, hsa-miR-1229-3p, hsa-miR-15b-5p, hsa-miR-548y, hsa-miR-548ay-3p, hsa-miR-6810-3p, hsa-miR-3609, hsa-miR-25-3p, hsa-miR-1297, hsa-miR-106a-3p, hsa-miR-548o-5p, hsa-let-7a-3p, hsa-miR-33a-3p, hsa-miR-193b-3p,
hsa-miR-340-5p, hsa-miR-3117-5p, hsa-miR-6849-3p, hsa-miR-20a-5p, hsa-miR-3913-5p, hsa-miR-1284, hsa-miR-668-5p, hsa-miR-126-5p, hsa-miR-2052, hsa-miR-145-3p, hsa-miR-4666a-3p, hsa-miR-33a-5p, hsa-miR-3926, hsa-miR-522-5p, hsa-miR-548au-5p, hsa-miR-4438, hsa-miR-548ac, hsa-miR-4441, hsa-miR-548h-5p, hsa-miR-4436b-5p, hsa-miR-299-3p, hsa-miR-5692a, hsa-miR-6749-3p, hsa-miR-495-3p, hsa-miR-424-5p,
hsa-miR-7155-5p, hsa-miR-6516-5p, hsa-miR-1266-5p, hsa-miR-8485, hsa-miR-802, hsa-miR-4272, hsa-miR-548at-3p

microRNA set: Prp19 complex (GO:0000974)
